# ATP1A1

Organism: Homo sapiens
Source: miEAA, miRTarBase mature

microRNAs (24):
- hsa-let-7b-5p
- hsa-miR-1250-5p
- hsa-miR-155-3p
- hsa-miR-18a-5p
- hsa-miR-1911-3p
- hsa-miR-193b-3p
- hsa-miR-196a-5p
- hsa-miR-197-3p
- hsa-miR-23b-3p
- hsa-miR-26a-5p
- hsa-miR-26b-5p
- hsa-miR-30d-5p
- hsa-miR-3124-3p
- hsa-miR-3160-5p
- hsa-miR-320a-3p
- hsa-miR-340-5p
- hsa-miR-3685
- hsa-miR-384
- hsa-miR-4746-3p
- hsa-miR-484
- hsa-miR-6753-5p
- hsa-miR-92a-3p
- hsa-miR-93-3p
- hsa-miR-99a-5p
